Relations of Homo sapiens CSF1 in curated interaction databases, through Pathway Commons

CSF1 interacts with AMIGO1 (BioGRID) [PMID 33961781]; CBL (BioGRID) [PMID 17353186]; CSF1R (IntAct/DIP/BioGRID/HPRD) [PMID 2408759, 8355686, 22153499, 22483114, 22902366, 26235028]; CYSRT1 (IntAct/BioGRID) [PMID 32296183]; FHL3 (IntAct/BioGRID) [PMID 25416956]; GAB3 (HPRD) [PMID 11739737]; HLA-B (HPRD) [PMID 15494511]; KRTAP1-1 (IntAct/BioGRID) [PMID 32296183]; KRTAP10-8 (IntAct/BioGRID) [PMID 32296183]; MTUS2 (IntAct/BioGRID) [PMID 32296183]; MYC (IntAct) [PMID 21150319]; NCBP2 (IntAct) [PMID 26382858]; NCBP3 (IntAct) [PMID 26382858]; NOTCH2NLA (IntAct/BioGRID) [PMID 25416956]; SGTA (IntAct/BioGRID) [PMID 25416956, 32296183]; SLA2 (BioGRID) [PMID 17353186]; SOCS1 (BioGRID/HPRD) [PMID 11297560, 29991678]; TNF (HPRD) [PMID 8336080]; TRIM25 (BioGRID) [PMID 29117863]; VIRMA (BioGRID) [PMID 29507755].